positive regulation of glycogen biosynthetic process
Xenopus tropicalis, Gene Ontology annotations

Any process that activates or increases the frequency, rate or extent of the chemical reactions and pathways resulting in the formation of glycogen.

Identifier: GO:0045725
Synonyms: positive regulation of glycogen anabolism; positive regulation of glycogen biosynthesis; positive regulation of glycogen formation; positive regulation of glycogen synthesis; up regulation of glycogen biosynthetic process; up-regulation of glycogen biosynthetic process
Parent terms: is a regulation of glycogen biosynthetic process; is a positive regulation of macromolecule biosynthetic process; is a positive regulation of glycogen metabolic process
Regulates: positively regulates glycogen biosynthetic process
Aspect: biological process
Evidence codes: IBA biological aspect of ancestor

Genes annotated directly (2):
- LOC105945990 (general transcription factor II-I repeat domain-containing protein 2A-like): involved in, IBA
- LOC105947407 (general transcription factor II-I repeat domain-containing protein 2A-like): involved in, IBA
